PMC5431827 F8
Homo sapiens, Enrichr library PFOCR Pathways 2023

Study: PMC5431827
Set type: genes read from a pathway figure of a published paper
Resource: https://pfocr.wikipathways.org/

Genes (9):
- TYK2 (tyrosine kinase 2)
- STAT2 (signal transducer and activator of transcription 2)
- STAT1 (signal transducer and activator of transcription 1)
- IFNAR1 (interferon alpha and beta receptor subunit 1)
- IRF9 (interferon regulatory factor 9)
- JAK1 (Janus kinase 1)
- IL10RB (interleukin 10 receptor subunit beta)
- IFNAR2 (interferon alpha and beta receptor subunit 2)
- SOCS2 (suppressor of cytokine signaling 2)
